Organism: Xenopus tropicalis
Source: Alliance of Genome Resources disease annotations
Evidence codes: IEA electronic annotation

Associated genes (13):
- aldob (aldolase, fructose-bisphosphate B): marker via orthology, IEA based on Aldob (Rno)
- cdkn1a (cyclin-dependent kinase inhibitor 1A): marker via orthology, IEA based on Cdkn1a (Rno)
- col1a1 (collagen, type I, alpha 1): marker via orthology, IEA based on Col1a1 (Rno)
- h2ac16 (H2A clustered histone 16): marker via orthology, IEA based on H2ax (Rno)
- h2ax (H2A.X variant histone): marker via orthology, IEA based on H2ax (Rno)
- h2ax.2 (H2A.X variant histone, gene 2): marker via orthology, IEA based on H2ax (Rno)
- hspa4 (heat shock protein family A (Hsp70) member 4): marker via orthology, IEA based on Hspa4 (Rno)
- il10 (interleukin 10): marker via orthology, IEA based on Il10 (Rno)
- kmt5c (lysine (K)-specific methyltransferase 5C): marker via orthology, IEA based on Kmt5c (Rno)
- met (MET proto-oncogene, receptor tyrosine kinase): marker via orthology, IEA based on Met (Rno)
- mthfr (methylenetetrahydrofolate reductase (NAD(P)H)): marker via orthology, IEA based on Mthfr (Rno)
- nqo1 (NAD(P)H dehydrogenase, quinone 1): marker via orthology, IEA based on Nqo1 (Rno)
- tut4 (terminal uridylyl transferase 4): implicated via orthology, IEA based on TUT4 (Hsa)

Further genes annotated to more specific terms (6):
- a2mb (alpha-2-macroglobulin B)
- carm1 (coactivator associated arginine methyltransferase 1)
- hnf1a (HNF1 homeobox A)
- kras (KRAS proto-oncogene, GTPase)
- ptpn11 (protein tyrosine phosphatase, non-receptor type 11)
- tsc2 (TSC complex subunit 2)

Disease: liver benign neoplasm
Tumors or cancer of the LIVER.
Identifier: DOID:916
Synonyms: epithelial hepatic and intrahepatic bile duct neoplasm
Parent terms: is a endocrine organ benign neoplasm; is a hepatobiliary benign neoplasm; is a Liver Neoplasms
Child terms with annotated genes: hepatocellular adenoma (5); hepatic angiomyolipoma (1)
